Organism: Homo sapiens
Source: Harmonizome dataset Tabula Sapiens Gene-Cell Associations
Set type: cell type
Association: gene-cell type associations by differential expression of gene across cell types
Measurement: gene expression by RNA-seq

Genes (100):
PRPS2 TPM1 HBA2 HBA1 SLC8A1 CSTB FBN2 LAPTM4B CRYZ MLLT11 NAV1 EMC10 AKR1B1 CSTA LPCAT1 LRRK2 FCN1 S100P PKP2 PEG10 CRYL1 RND2 PPP1R12B MARCO C1QB
FDX1 MDH1 PDLIM5 TREM1 KBTBD11 TESC SLC26A4 FTL QPRT FASN S100A9 C1QA SUCLG1 LACTB2 SERPINA1 TRIM24 CRB2 TPMT LTF SVIL S100A8 BNIP3 ELP5 CD5L XRCC4
ANXA4 CHCHD10 PEPD USP28 ITLN1 ATP2A2 CTSH CISD1 CTSS MS4A4A ITGA2B HIGD1A MSRA TAGLN CTSD MBIP BPHL PDHA1 EXTL3 CLU LDHB CYB5A MSR1 MSMO1 BZW2
GRHPR KRT7 PHPT1 SSX2IP KIAA1191 ECHS1 ACAA2 TNNI2 GNG5 ROGDI ARID3A AIF1 TYROBP PRADC1 PRDX2 PRAM1 IMPA2 FCER1G IL1RN TMED3 SLC7A7 COX7B FSIP2 CD36 CLEC12A

Set: Blood-non-classical monocyte
non-classical monocyte from blood associated with CL_0000875 (Tabula Sapiens)
